GO term: regulation of sodium ion transport
Species: Drosophila melanogaster
Database: Gene Ontology annotations
Description: Any process that modulates the frequency, rate or extent of the directed movement of sodium ions (Na+) into, out of or within a cell, or between cells, by means of some agent such as a transporter or pore.
Identifier: GO:0002028
Synonyms: regulation of Na+ transport; regulation of sodium transport
Parent terms: is a regulation of metal ion transport
Regulates: regulates sodium ion transport
Child terms with annotated genes: negative regulation of sodium ion transport (1)
Aspect: biological process
Evidence codes: IBA biological aspect of ancestor; IDA direct assay; IEA electronic annotation; IMP mutant phenotype; ISS sequence or structural similarity

Genes annotated directly (6):
- NKAIN (Na,K-ATPase Interacting): involved in, IMP PMID:17606467; IBA; IEA
- Teh1 (tipE homolog 1): involved in, IDA PMID:16325765; IBA
- Teh2 (tipE homolog 2): involved in, IDA PMID:16325765; IBA
- Teh3 (tipE homolog 3): involved in, IDA PMID:16325765; IBA
- Teh4 (tipE homolog 4): involved in, IBA; ISS PMID:16325765
- tipE (temperature-induced paralytic E): involved in, IDA PMID:16325765; IBA

Further genes annotated to more specific terms (1):
Wnk
